# MRPL33

Organism: Homo sapiens
Source: Enrichr library huMAP
Set type: proteins that physically interact with the named protein or belong to its complex
Resource: http://proteincomplexes.org/

Genes (18):
- MRPS18A (mitochondrial ribosomal protein S18A)
- MRPL34 (mitochondrial ribosomal protein L34)
- MRPL9 (mitochondrial ribosomal protein L9)
- MRPL43 (mitochondrial ribosomal protein L43)
- MRPL50 (mitochondrial ribosomal protein L50)
- MRPL32 (mitochondrial ribosomal protein L32)
- MRPL12 (mitochondrial ribosomal protein L12)
- MRPL53 (mitochondrial ribosomal protein L53)
- MRPL2 (mitochondrial ribosomal protein L2)
- MRPL14 (mitochondrial ribosomal protein L14)
- MRPL4 (mitochondrial ribosomal protein L4)
- MRPL47 (mitochondrial ribosomal protein L47)
- MRPL54 (mitochondrial ribosomal protein L54)
- MRPL35 (mitochondrial ribosomal protein L35)
- MRPL10 (mitochondrial ribosomal protein L10)
- MRPL30 (mitochondrial ribosomal protein L30)
- MRPL13 (mitochondrial ribosomal protein L13)
- MRPL21 (mitochondrial ribosomal protein L21)
